Organism: Homo sapiens
Source: Harmonizome dataset ESCAPE Omics Signatures of Genes and Proteins for Stem Cells
Set type: PubMedID
Association: gene-PubMedID associations by PubMedID of publication reporting gene signature
Measurement: association by data aggregation

Genes (478):
PAGR1, RPTOR, C14orf93, MRPS18A, FTSJ3, ZFP42, BOP1, ITLN1, CYB5D2, RTN4IP1, SHLD1, CHCHD2, NDRG3, AIP, TBC1D17, RAB30, KPTN, TNRC6B, MAML2, CEP250, METTL3, NDUFA2, BLOC1S5, ING4, SP1,
DNAJC11, NSUN7, MORF4L1, CRYZ, SNW1, BNIP1, USF1, NFE2L1, MVB12B, NFYA, CWC27, ZNF280B, TRPV1, MFF, BBIP1, THAP3, DEPTOR, ATP6V0A1, KATNB1, UQCRC1, RPRD2, PICK1, GBA1, ZC3HC1, SLX4IP,
RAB7A, UFC1, HEMK2, TIMM21, TNFAIP8, KAT7, P4HA2, SEC23B, RXRB, EMG1, MRPL37, FAM174B, TPH1, PREPL, CLPB, TOMM40L, GAB1, ARHGAP19, ZCCHC4, ZNF175, VPS11, UTP20, MTFP1, PNPLA6, U2AF2,
GTF3C6, VPS33A, AXIN2, KCTD16, ALG3, RCAN1, MRPL21, MCM5, SPAG7, RPL13A, MRPL46, MDH1B, HSF1, MRPS18B, AP2B1, CSPP1, DPY19L1, RRP15, ZNF689, SDF4, LRRC41, ZBTB40, SLC68A1, CAMLG, CDK5RAP2,
FKBP6, CLN3, WDR18, UQCRH, N4BP1, RPS6KB2, WDR46, MRPS14, GINS2, EIF3B, THAP1, MYD88, SHOC2, RCC1L, TSC1, LEMD2, NELFA, ZNF563, DR1, PPP1R21, CPEB4, CDKAL1, FARSA, SPHK2, DSCC1,
TIMM44, SCYL3, WBP1L, SNX11, MIGA1, BAK1, DCAF6, KDM3A, MDGA1, SPEF1, NGDN, KNSTRN, SMYD5, RPL3, TAF5, ACTR8, NDUFB8, FUZ, TPGS1, SARS2, NMT1, NDUFS2, WDR75, BAD, CRELD2,
PFDN6, CSTF2T, PNISR, FAM204A, CCDC124, EIF4A1, ZZEF1, GGA3, CALM1, MTF2, ATP13A1, TTLL11, SP140, COQ9, SIRT2, ZNF260, HEXIM1, DARS2, KAT8, MPC2, SNAP25, FEM1A, OASL, DCTN4, UFD1,
TP53, ZBED6, PSMB5, TAB1, EXD2, N4BP2L2, TRIP12, CIAPIN1, METTL16, CAMKMT, TAF6, SCGN, KCTD10, PCED1A, TCP1, TYW2, NACA, PPP1R12B, SLC39A9, GNG3, COPS5, METAP1D, CCDC25, CAPN2, KMT5C,
TMEM94, EIF4ENIF1, PTRH1, VPS35L, SLC17A5, NDUFAF8, RPF1, MED1, CRAT, USE1, RABL3, CBL, MKKS, DDX47, RPF2, UBE3B, MYNN, URM1, CCDC142, ADGRL1, PRPSAP1, DHPS, TYW3, B3GALT6, SPRYD4,
PCDHGC5, YWHAZ, SUPT5H, PRKCSH, MRPL36, TBC1D14, CNPY4, INO80B, ACTR3B, SLIRP, SFI1, SLC36A3, NR1D1, WDR48, NARS1, RPA2, DEDD, DPAGT1, ZC3H11A, EHD3, LYRM7, ZNHIT3, C1orf174, TM9SF4, RPL4,
MTX3, PTBP1, CXXC1, RPUSD4, EXOSC2, NARF, USP31, DMAC2, MRPL11, SBK2, PSMC5, DAXX, ACP4, GPR137, EIF2B5, OSBPL11, MKRN1, CIPC, PPP2R3C, SEC23IP, CDC45, FBXL19, MOSPD3, KIAA0319L, SLC12A9,
VPS16, ALKBH1, ZFYVE26, GIT2, WRAP53, TXNDC15, RBM12, IPO8, PLOD3, SLC25A44, GTF2E1, GK5, TMEM101, GRWD1, UBA52, FGFR4, TMEM138, PTPA, TRIR, AARS2, LARS2, SF3B2, PTRHD1, MAP2K5, CYB561A3,
MRPS7, RPP30, TMED9, NAA60, SREK1IP1, FASTKD2, ZNF878, PTMA, OXA1L, EXOC7, AHI1, HACD2, UQCRB, SNURF, GRAMD1B, BNIP5, NDUFA3, ZNF207, SUMF1, AARS1, CFAP418, CENPO, ZFP37, CRADD, ZNF740,
GPN1, DGLUCY, PIK3C3, ZCWPW1, CCDC117, SF3B3, COG4, GPATCH4, MAP1LC3B, MRPL42, VPS50, TMEM87B, DNLZ, SIX6, KRT86, MRPS27, PHB2, YARS2, POGLUT1, CCAR1, TOP3A, ALG12, ACP2, NUDCD3, FBXL18,
MRPL19, OARD1, OXSR1, SIN3A, MRPS12, PPP1R8, MRPS15, CENPL, ZFP64, FIG4, NPM1, ATP5MC1, RRM1, TSSK6, AKT1S1, RANBP17, MED24, TMED10, RACGAP1, COX10, SMCR8, NDC80, SH3BP5L, MIR582, SNRNP35,
NRBP1, TMEM181, PTCD2, HSD17B12, GATB, SPINDOC, ZBTB17, ATG14, PCIF1, NAGPA, ZNF182, FAM162A, MOK, FPGS, NDUFB5, ECH1, QRSL1, ATF7IP, CHD2, DHX38, CCDC167, ODAD3, ZNF518A, GABPB2, ZNF143,
GPATCH3, TTC16, CR2, PRORP, NFKBIB, MCMBP, CUEDC2, TTC27, NCDN, FBXO36, NAT10, FBXO38, CEP350, CHFR, MRPL35, CBX7, NDUFA6, PSMD7, IER2, RPS11, PRR14, KNL1, MRPL18, ETV5, HSPBP1,
MTX1, DIAPH1, IMP4, C7orf25, RPS27, SLC25A26, NR3C1, ZNF524, SNORD42B, CCR1, NDUFS7, TOR1A, GNG4, SKAP2, SFSWAP, SMIM11, TXNL4B, MRPL47, RBM4, TSPYL5, MED25, IK, SLC39A7, PEG3, PDSS2,
CDIN1, NDUFA9, DYNC2I2, ATE1, KHDC4, SPNS1, ACO2, KDM5C, FARS2, CCDC174, FNBP4, MFSD11, ERH, RPAP1, PEX7, VMA22, IGHMBP2, DOHH, NUP35, SLMAP, HDLBP, METTL22, SZRD1, TMEM131, C9orf72,
PRPF38B, FIZ1, NFIC

Gene set: ChIP_YY1_21170310
Study: PMID:21170310
